GO term: glycolytic process through fructose-6-phosphate
Species: Rattus norvegicus
Database: Gene Ontology annotations
Description: The chemical reactions and pathways resulting in the breakdown of a monosaccharide into pyruvate, occurring through a fructose-6-phosphate intermediate, with the concomitant production of ATP and NADH.
Identifier: GO:0061615
Synonyms: glycolysis through fructose-6-phosphate
Parent terms: is a glycolytic process
Child terms with annotated genes: glycolytic process through glucose-6-phosphate (21)
Aspect: biological process
Evidence codes: IEA electronic annotation; ISO sequence orthology

Genes annotated directly (2):
- Pfkl (phosphofructokinase, liver type): acts upstream of or within, ISO | involved in, ISO
- Pfkm (phosphofructokinase, muscle): acts upstream of or within, ISO | involved in, ISO

Complexes and other annotated entities (1):
- 6-phosphofructokinase, M4 homotetramer: involved in, IEA

Further genes annotated to more specific terms (19):
Aldoa, Bcl2l13, Eno1, Eno2, Eno3, Foxk1, Foxk2, Galk1, Galt, Gapdh, Gpi, Hk1, Hk2, Pfkp, Pgam1, Pgam2, Pgk1, Pkm, Tpi1
